KLF17 (Homo sapiens): relations recorded in curated interaction databases

KLF17 interacts with CCL24 (IntAct) [PMID 33179750]; CCL26 (IntAct) [PMID 33179750]; CCL27 (IntAct) [PMID 33179750]; CIB3 (IntAct/BioGRID) [PMID 25416956, 32296183]; COL6A1 (IntAct/BioGRID) [PMID 30021884]; IL1RN (IntAct) [PMID 33179750]; IL23A (IntAct) [PMID 33179750]; IL31 (IntAct) [PMID 33179750]; TNFSF10 (IntAct) [PMID 33179750].